CAPNS1
Homo sapiens, Harmonizome dataset Pathway Commons Protein-Protein Interactions

calpain, small subunit 1. This gene is a member of the calpain small subunit family. Calpains are calcium-dependent cysteine proteinases that are widely distributed in mammalian cells. Calpains operate as heterodimers, comprising a specific large catalytic subunit (calpain 1 subunit in Calpain I, and calpain 2 subunit in Calpain II), and a common small regulatory subunit encoded by this gene. This encoded protein is essential for the stability and function of both calpain heterodimers, whose proteolytic activities influence various cellular functions including apoptosis, proliferation, migration, adhesion, and autophagy. Calpains have been implicated in neurodegenerative processes, such as myotonic dystrophy. A pseudogene of this gene has been defined on chromosome 1. Alternative splicing results in multiple transcript variants. [provided by RefSeq, Oct 2014] (NCBI Entrez Gene Database, 826)

Link: http://www.ncbi.nlm.nih.gov/gene/826
Set type: interacting protein
Association: protein-protein associations from low-throughput or high-throughput protein-protein interaction data
Measurement: association by data aggregation

Genes (673):
AARS1, ABCE1, ACAT1, ACO2, ACP1, ACSM3, ACTB, ACTBL2, ACTC1, ACTN4, ACTR2, ACTR3, ADAMTSL4, ADCY8, ADRB2, AFDN, AIMP2, AK2, AKR7A2, ALDH18A1, ALDH7A1, ALDOA, ALYREF, ANKHD1, ANKRD17,
ANP32B, ANXA1, AP2A1, AP2M1, AP2S1, APEX1, APOA2, APOE, APRT, ARCN1, ARF5, ARHGEF6, ARL2, ARPC3, ARR3, ASNS, ATAD3A, ATP2A2, ATP5F1A, ATP5F1B, ATP5F1C, ATP5ME, ATP5MF, ATXN2L, BLVRB,
BOLA2, BUB3, BYSL, CACYBP, CAD, CALM1, CANX, CAPN1, CAPN2, CAPRIN1, CAPZA1, CAPZB, CAST, CBL, CBX3, CBX5, CCAR1, CCT2, CCT3, CCT4, CCT5, CCT6A, CCT7, CCT8, CD2AP,
CDC20, CDH1, CDK1, CDK4, CFL1, CFTR, CHCHD3, CHD4, CHMP2A, CHMP4B, CIRBP, CLCA1, CLIC1, CLINT1, CLTA, CLTC, CLTCL1, CNBP, CNOT1, COASY, COPA, COPB1, CORO1C, CPSF7, CRKL,
CSE1L, CSNK1A1, CSNK2B, CSPG4, CTSD, CTSH, CYCS, DARS1, DAZAP1, DBN1, DCPS, DDOST, DDX1, DDX17, DDX18, DDX21, DDX39B, DDX3X, DDX42, DDX5, DDX6, DECR1, DHX15, DHX16, DHX30,
DHX9, DIAPH1, DNAJA1, DNAJB1, DNAJC7, DNM2, DNMT1, DRG1, DYNC1H1, EBNA1BP2, EDC4, EEF1A1, EEF1B2, EEF1D, EEF2, EFTUD2, EIF2S1, EIF3A, EIF3C, EIF3D, EIF3E, EIF3I, EIF3K, EIF3L, EIF4A3,
EIF4E, EIF4G1, EIF4G2, EIF4H, EIF5, ELAVL1, ELOB, EMD, EPN1, EPRS1, EPS15, EPS15L1, ERLIN1, ESD, ESYT1, ETF1, EXO1, FAM120A, FARSB, FASN, FAT1, FBL, FERMT2, FERMT3, FKBP4,
FLNA, FLNB, FLNC, FLOT1, FN1, FSCN1, FUBP1, FUBP3, FUS, G3BP1, GALK1, GANAB, GAPDH, GART, GCN1, GET4, GLRX3, GMPS, GNA11, GNAI3, GNB1L, GNB2, GOLGA7, GP1BB, GRB2,
GRIK1, GRIK2, GRIK3, GRIK4, GRIK5, GRIN1, GRIN2A, GRIN2B, GRIN2C, GRIN2D, GRIN3A, GRN, GSTK1, GSTP1, GTF2B, GTF2I, H1-10, H1-4, H2AC7, H2BC13, H2BC7, H3-4, H4C6, HADHA, HAX1,
HBA2, HBE1, HBG1, HBG2, HBZ, HCLS1, HEATR1, HIP1, HIP1R, HK2, HMGA1, HMGB2, HNRNPA0, HNRNPA1, HNRNPA2B1, HNRNPA3, HNRNPAB, HNRNPC, HNRNPD, HNRNPDL, HNRNPH1, HNRNPH3, HNRNPK, HNRNPL, HNRNPM,
HNRNPR, HNRNPU, HNRNPUL2, HP1BP3, HSD17B10, HSP90AA1, HSP90AB1, HSPA1B, HSPA5, HSPA7, HSPA8, HSPA9, HSPB1, HSPD1, HSPE1, HTR7, HTT, IARS1, IGF2BP1, IGF2BP2, IGF2R, IGHG1, IL2RG, ILF2, IMMT,
INPPL1, IPO5, IPO7, IQGAP1, ISOC1, IST1, ITGA4, ITGA5, ITSN2, KHSRP, KIDINS220, KIF2C, KMT5C, KPNA2, KPNB1, KRT16, KRT19, KRT2, KRT6A, KRT8, KRT9, LARP1, LARS1, LDHA, LGALS1,
LGALS4, LIMA1, LIN7C, LMNA, LMNB1, LONP1, LRPPRC, LRRC59, LRRCC1, LSM3, LYPLA1, LYPLA2, MACF1, MACROD1, MACROH2A1, MAP4, MAPK1, MAPRE1, MARS1, MAT2A, MAT2B, MATR3, MBNL1, MCM2, MCM4,
MCM5, MCM7, MDN1, MEMO1, MEPCE, MFAP4, MIF, MRPL19, MRPL43, MRPS23, MRTO4, MTHFD1, MTREX, MYBBP1A, MYH14, MYH9, MYL6, MYLK2, MYO18A, MYO1E, NAA15, NAA38, NACA, NAPA, NDUFA2,
NDUFS1, NDUFS3, NEDD1, NONO, NOP56, NQO1, NSUN2, NTPCR, NUCLEOLIN, NUDC, NUDT21, NUP155, NUP188, NUP210, NUP214, NUP93, OFD1, OGFOD1, PABPC1, PABPC4, PAFAH1B1, PAFAH1B3, PAICS, PAK2, PARP1,
PCBP1, PCBP2, PCM1, PCMT1, PDCD10, PDCD6, PDCD6IP, PDHA1, PDIA4, PES1, PFDN2, PFKL, PFKP, PFN1, PGAM5, PHB1, PHB2, PHF5A, PHGDH, PI4KA, PICALM, PIK3R2, PIN1, PLEC, PLPBP,
PMVK, PNP, POU5F1, PPA1, PPARGC1A, PPIA, PPID, PPIH, PPIL1, PPP1CA, PPP1CB, PPP1CC, PPP2R1A, PPT1, PRDX1, PRDX2, PRDX6, PRKDC, PRMT1, PRMT5, PRPF3, PRPF8, PRRC2C, PSAP, PSMA1,
PSMA4, PSMA7, PSMB1, PSMB2, PSMC5, PSMC6, PSMD11, PSMD12, PSMD13, PSMD2, PSMD3, PSMD9, PSME3, PTBP1, PTGES3, PTMA, PTPN1, PTPN11, PTPN23, PUM1, PYCR1, QARS, QKI, RAB10, RAB1A,
RAB35, RAC1, RAC2, RACK1, RAN, RANBP1, RAP1B, RAP2B, RARS1, RASA1, RAVER1, RBM14, RBM3, RBM4, RBMX, RCC1, RCC2, RFC4, RPA1, RPL10, RPL10A, RPL11, RPL12, RPL13, RPL13A,
RPL15, RPL17, RPL18, RPL18A, RPL19, RPL21, RPL22, RPL23, RPL23A, RPL26, RPL27A, RPL3, RPL30, RPL31, RPL32, RPL35, RPL38, RPL4, RPL5, RPL6, RPL7, RPL7A, RPLP0, RPLP1, RPN1,
RPS11, RPS13, RPS14, RPS15A, RPS17, RPS18, RPS19, RPS2, RPS20, RPS21, RPS23, RPS24, RPS25, RPS26, RPS27, RPS28, RPS3, RPS3A, RPS4X, RPS4Y1, RPS5, RPS6, RPS7, RPS9, RPSA,
RSL1D1, RUVBL1, RUVBL2, RYK, S100A2, S100A7, S100A8, SAR1B, SARS1, SART3, SCAP, SCRIB, SDCBP, SDHA, SDHB, SEC24C, SEC31A, SEC61A1, SEC61A2, SEPTIN7, SF1, SF3B3, SFPQ, SFXN3, SLC25A3,
SLC25A5, SLC2A1, SLIRP, SMARCA4, SMARCA5, SMCHD1, SND1, SNHG32, SNRNP200, SNRNP70, SNRPD1, SNRPD2, SNRPD3, SNRPF, SNX3, SPG7, SPTAN1, SPTBN1, SQOR, SRI, SRM, SRP14, SRP9, SRSF1, SRSF6,
SRSF9, SSB, SSRP1, STAT3, STAT5B, STIP1, STMN1, STOM, STON2, SUPT16H, SYK, SYNCRIP, TAGLN2, TARDBP, TARS1, TBC1D15, TBCB, TCERG1, TCP1, TERF1, TFAM, TIAL1, TIAM1, TJP1, TJP3,
TMOD3, TMPO, TNKS, TNPO1, TOMM34, TOP1, TOP2A, TPM3, TPR, TRAF5, TRAP1, TRIP12, TTC9C, TTLL12, TUBA1A, TUBA1B, TUBA1C, TUBA4A, TUBA8, TUBB, TUBB1, TUBB2A, TUBB3, TUBB4B, TUBB6,
TUBGCP2, TUBGCP3, TUFM, TXN, TYMS, U2AF2, UBAP2L, UBC, UBE2M, UBE2NL, UBL5, UBR4, UCK2, UPF1, UTP18, VAMP8, VAPA, VARS1, VASP, VCAM1, VCL, VCP, VDAC1, VDAC2, VIM,
VPS35, VPS4A, VTA1, WBP4, WDR36, WFS1, WSB1, XPNPEP3, XPO1, XPO5, XRCC5, XRCC6, YARS1, YBX1, YES1, YTHDF2, YWHAB, YWHAE, YWHAG, YWHAH, YWHAQ, YWHAZ, ZYX
